# AUUUAGA

Organism: Rattus norvegicus
Source: miEAA, miRBase Seed family mature

microRNAs (1):
- rno-miR-465-5p
